Gene list: regulation of protein ubiquitination (GO:0031396)
Species: Caenorhabditis elegans
Database: WormEnrichr library Coexpression Predicted GO Biological Process 2018
Set type: genes predicted for the term from their co-expression with genes already linked to it

Genes (158):
apc-11, apm-3, aptf-2, aptf-4, ari-1.2, ari-1.3, asd-1, asp-19, atg-7, atgl-1, baf-1, bub-3, bud-31, capg-2, ccch-5, cdc-25.3, cdk-1, cdk-11.2, cdk-4, cdl-1, cdt-1, cec-3, ceh-39, ceh-93, csn-2,
ctf-8, cul-1, cyb-1, cyn-4, cyn-8, dcn-1, dct-13, ddi-1, ddx-17, div-1, dot-1.4, dsh-2, efl-1, epg-2, epg-6, ergo-1, ets-7, F18E3.10, F19F10.1, F39F10.3, F40F4.7, fbxl-2, flh-1, flh-3, fndc-1,
fzy-1, gadr-3, gadr-4, gadr-5, gbh-1, gfi-3, gut-2, ham-3, hda-3, hel-1, him-10, hlh-2, hlh-3, hse-5, hst-2, ify-1, K07C5.3, kbp-2, kin-33, kle-2, knl-1, lin-35, lin-53, lin-65, lmn-1,
lrr-1, M04D5.1, mcm-4, mcm-7, mdf-2, mis-12, mom-4, npp-2, nrde-3, orc-5, pafo-1, pap-1, pap-3, pcm-1, pcn-1, pcrg-1, pdk-1, pen-2, pgp-4, pir-1, pold-2, pqbp-1.1, pri-1, prmt-9, prps-1,
R02C2.1, R04B3.2, rba-1, repo-1, rnh-2, rnr-1, rnr-2, row-1, rpa-1, rpa-2, rsa-1, rsp-1, rsp-2, san-1, sdc-1, sdz-12, sdz-28, set-1, sex-1, sir-2.1, skr-10, skr-7, slc-17.2, sms-2, snfc-5,
snrp-40.1, spr-3, sprp-4, srdf-2.1, srh-122, srh-141, srh-251, srh-289, srh-301, sup-36, sut-6, swan-1, taf-11.1, tba-1, thoc-3, toe-2, txt-2, ubq-1, unc-37, ung-1, vang-1, vet-6, wdr-5.1, xol-1, Y105C5A.1,
Y116A8C.19, Y34B4A.2, Y60A9.3, Y94A7B.11, zen-4, zhp-3, ZK1127.3, ztf-11
